Gene set: Syngnathia cleft palate
Species: Homo sapiens
Database: Enrichr library Rare Diseases AutoRIF ARCHS4 Predictions
Set type: genes associated with a disease
Resource: https://amp.pharm.mssm.edu/geneshot/

Genes (200):
OR11K1P, SLC6A10P, RP11-249L12.1, BOD1L2, CBY2, TBC1D26, RNF148, OXCT2, RP11-384K6.6, GARIN6, TRIM42, RP11-457D20.2, TXNDC2, RP11-266L9.3, CABS1, IQCF4P, CCDC187, SPATA31F1, DRICH1, TMCO5B, ZDHHC19, ACSBG2, GOLGA6L7, SPATA31C2, SPATA31A5,
UBQLN3, SPATA31F2P, SPATA31A3, GTF2IP20, SPPL2C, GOLGA6L6, BPIFA3, GARIN5B, RP11-15B24.3, TRIM17, AKAP1, TCP11, TMEM31, DUSP21, SPATA31C1, OR7E156P, RNF133, AC130709.1, SPATA31E1, C21orf140, RP11-1379J22.7, MARCHF10, SPACA4, DNAJB8, TSSK2,
RP11-104H15.12, RAB11FIP5, TBC1D28, ACTL7B, RP11-578F21.4, PRM2, IRGC, CCDC185, GOLGA6B, GARIN2, RP11-798K23.3, ZNF628, TSSK6, PPP1R2C, UBQLNL, FAM209A, PRNT, FAM153A, TLX2, CRISP2, STPG3, ODF1, CCDC188, TBC1D3B, GOLGA6L17P,
UBE2U, HSFY1P1, RP11-526D8.7, P4HA2, HMGB4, MEX3D, U51561.1, TMEM191A, HOMER2P2, ACTL7A, MROH5, SPMAP2, GOLGA6L22, TBC1D3G, TBATA, LMNTD2, SPATA31D5P, CCDC54, RP11-244K5.6, GTF2IP12, EVX1, TSKS, DNAJB7, SRRM5, TEX44,
AKAP4, TBC1D3F, TEX56P, SOFU1, FSCB, ETNK2, RNF151, FAM187B, TTLL8, GARIN1B, MYH7B, H1-7, UBL4B, GOLGA6L10, EVX2, C16orf78, SPEM1, TEX55, SPATA31D1, CLPB, LRRC74A, PCSK4, CAPZA3, TMCO2, GARIN3,
GOLGA8F, RP11-483E23.2, FNDC8, NRARP, RGS22, SMKR1, C20orf141, MEX3B, C20orf173, RP13-254B10.1, RNASEH1P2, RP11-114H24.2, PGK2, PRSS37, CTC-441N14.4, TNP1, PRM1, CH507-42P11.2, C3orf22, OR7E104P, RP11-1023L17.2, RP11-727F15.14, SOX30, RP11-486O13.5, GTSF1L,
CTA-246H3.8, GOLGA6D, RP11-100G15.12, PRR30, CIMAP1D, HCN4, NEFHP1, CCDC196, PHF7, TEX38, PRM3, RP11-98J23.1, AXDND1, MS4A14, SPANXN1, LELP1, NSUN4, OR7E101P, LRTM3, PTK7, TEKT5, TPD52L3, CFAP144P1, SORBS3, GOLGA6L2,
RP11-404K5.2, SPZ1, RP11-360D2.1, SPANXN5, SPEM2, C10orf62, ACTRT2, CALR3, C10orf120, SPATA3, KIF2B, GOLGA6L5P, RP11-613H2.1, HOMER2P1, SPATA31A1, ACKR5, CTB-134H23.2, TMEM191C, GOLGA2P6, ADAM6, TPPP2, RP11-566K19.5, OR2H1, ST6GALNAC2, RP11-24M17.5
